Gene set: GOBP_NEGATIVE_REGULATION_OF_INTERLEUKIN_10_PRODUCTION
Species: Mus musculus
Database: MSigDB 2026.2.Mm, GO biological process
Description: negative regulation of interleukin-10 production
Exact source: GO:0032693

Members (22):
Ager Btk Cd274 Cd84 Dll1 Epx Fcgr2b Foxp3 Ido1 Il12b Il23a Il23r Jak3 Mir98 Pdcd1lg2 Prg2 Thbs1 Tnfrsf21 Tnfrsf9 Trib2 Tyrobp Vsir
